Organism: Homo sapiens
Source: GTRD 20.06 (part 1 of 4)
Method: at least one ChIP-seq meta-cluster of the factor in the promoter, -1000 to +100 bp from the transcription start site

Bound genes (9853):
TMEM234, NSMCE1-DT, NR1D2, TSPAN2, CD82, SNTB1, CHKB, SPATA33, VWA5B2, ZSWIM6, TATDN1, ENSG00000261886, NR1H3, SH3PXD2A, MYOM3, ATP8A1, TSC1, LRP12, NEUROD1, ZFYVE26, HOXC12, CREB3, SOCS4, IGSF9, PBK,
FOXN3-AS1, SYT5, REEP4, LMO3, SYBU, ENSG00000261423, RAB35-AS1, GABARAPL1, TAFA2, KCNH3, STRN4, TMEM144, SPNS2, RNU4-29P, PSME3, RSBN1L, ST8SIA1, GRN, PYROXD1, ENSG00000274396, ABCD3, CAPZB, AC026458.2, IDH1, INHBC,
ENSG00000253618, AC004854.2, QTMAN, GRHL1, S1PR2, EFTUD2, AGK, MSX1, TENM3, JMJD7-PLA2G4B, USP38, BRME1, TDRKH, RNF150, NFKBIZ, GCHFR, GLIS3, BCAM, MT-TA, LOC124900217, PPP1R42, PRDX1, DAB1, PITRM1, PIK3CB,
PPP2R1A, VTRNA2-2P, GEMIN6, GARNL3, ELOVL7, CCAR2, BAP1, SYNPO, AC096536.2, SMAD2, XKR4, XKR8, TUBB4B, PSMA4, DCDC2B, BAZ2A, LHX2, IPO11, TERF1, ZC2HC1C, MAF, TIMM50, RNH1, ENSG00000271888, ERLEC1,
ARHGEF16, HIPK1-AS1, ANKS6, ZNF674-AS1, NDUFS1, ARAP2-AS1, RNF157, ENSG00000253266, DIPK2A, NDUFV1, CCDC159, MFAP4, ENSG00000231856, TFEB, TGIF2, MTFR1L, SDC1, PBX1-AS1, NAB2, N4BP1, ENSG00000268643, MTCO3P12, RNA5SP21, MAP4K3-DT, APOE,
ZNF224, DAO, AL590714.1, USP32, PRPSAP1, CCNI, R3HDM1, ENSG00000276229, HNRNPUL1, ENSG00000280852, SEC24C, GPR137, EPPK1, ACSF2, ENSG00000230695, ETS1, STXBP2, INTS6L-AS1, CTC1, POLR3H, TMEM81, RNPEPL1, ZNF285, HS3ST5, AL592071.1,
LOC101927344, ENSG00000250654, UQCRQ, GORAB, GPC2, EFNA3, UBE2D2, BLMH, AC024575.1, TARS2, ZNF274, ARHGAP45, C1QTNF12, SMARCD2, GADD45B, NR1H2, GHDC, GOLGA7B, PFAS, PAN2, SENP1, ENSG00000248222, NIT1, KAT2A, ZNF597,
HOXC4, RTL8B, DCTN6-DT, FRMD4A, ENSG00000260519, HAPLN3, ENSG00000145075, MAP3K20, PYGO2, MRPL2, RUNDC1, BAZ1A-AS1, ENSG00000225979, PLIN5, ENSG00000270761, AMOTL2, ARHGAP44-AS1, CDC25C, SRR, AC010761.2, LINC02210, THAP8, LRP3, MAP1LC3C, ZFP28,
SP6, AP001412.1, RNFT2, P3H3, DNAJB4, TMEM229B, USP51, CPAMD8, AC034102.3, PRCC, ZNF304, TMEM121B, ENSG00000271857, SLC46A1, KCTD8, KREMEN2, AL034550.1, BACE1, C17orf100, ANKRD50, CTSA, UBTF, WARS2, ZDHHC23, SLC17A5,
MAP3K6, STK38L, ZKSCAN3, APOO, FLOT1, PRH1, PROS1, DLK2, MORC4, OLFM2, SDR39U1, IL4R, FMO4, PRDM15, MUC3A, CDK8, ABI2, PLEKHA7, ROGDI, ANXA4, APOBEC3C, STX8, HLA-F, DTX4, ENSG00000270419,
LZTS1-AS1, PPP2R2C, C9orf85, ZNF460, TM2D1, OVOS2P, PARD3, RNF26, ZFP1, TESK2, TBCK, LIN7C, CFAP410, KRTCAP3, SLC36A4, CCDC188, C5orf47, TOP2B, NDUFV2, RAD9A, FEZF1-AS1, CPLANE1, ENSG00000226819, MARS1, ENSG00000206828,
SLC9D1, HOXB-AS1, GRK6, NAMPT-AS1, SRRM2, ADNP2, ITGA1, KANSL1, GOT1-DT, CACTIN-AS1, AC009093.2, ADCY6, PIGU, CTXN3, ENSG00000279212, TTC3-AS1, XPR1, LCIIAR, RLN2, TCF7, PSCA, MPI, MCM9, PSD2-AS1, SLC16A1,
ZNF703, ENSG00000233937, SOCS2, OTUD1, AFG1L, ENSG00000279781, TMEM91, LINC02749, ENSG00000277496, GALT, CSNK2A2, EPAS1, AC027307.1, ZFPM2, LRRC37B, TMTC1, SERTM1, LAMA4, GINS3, CD8A, ARRDC3, MAD2L2, HS3ST3A1, TAF10, SAXO5,
SEPTIN6, ENSG00000280187, SMTNL2, ACSF3, RINT1, LOC730098, FGGY, MYOF, PKN2, C12orf57, TANC1, U2SURP-AS1, FHL1, MTERF2, POGLUT1, FLJ13224, RUNDC3A, GJC2, PRKD1, ADAR, ANGEL2, SLC39A11, EPC2, GUSBP2, SMIM15,
ATP6V0C, C1orf21-DT, MRPL30, ENSG00000225513, CORO1A, ATP2B2, ENSG00000232065, RGMB-AS1, NADSYN1, MAGI1, LRBA, ERMAP, AC135178.4, AC019131.1, FUT1, ENSG00000282527, JOSD2, ZNF251, ENSG00000257622, FAM110A, MORF4L1, IFT70A, SEC1P, PFKP, ENSG00000279422,
GRID1, LINC01535, RCE1, ENSG00000273297, ZNF774, PUM2, LINC01124, AIF1L, SOX2, C4orf36, ZMAT1, PIK3R6, AC026770.1, AP001363.2, RNU6-563P, TTK, OGFOD3, PIP5K1B, PPARGC1A, SIRAL2, SPON1, TMEM132A, MIR4251, NAV2, ZXDC,
CFAP58, CAP2, ARL8A, PRDM8, COLCA1, RBM25, RAB30, PAQR9, TBC1D1, STK40, GINS4, H4C8, TIRAP, ENSG00000268889, DEDD, CDC42EP3, SPMIP8, RYR3, HSD11B1-AS1, PTPRK, LINC00937, LRRC8C-DT, KDM4B, RING1, WAS,
CDC14A, PDIA4, VANGL2, PMF1-BGLAP, UBE2Q2P1, GNAI1, ALKBH7, SLC1A5, BCL11A, GPSM2, AL031710.2, ENSG00000170919, LINC02453, AC091133.3, PPM1L, FAT1, THSD7B, CUL4B, LOXL2, FAM228B, COMMD7, DIPK1B, SESN3, PDGFRB, SINHCAF,
BTNL9, ROBO1, VEZF1, WFDC21P, ENSG00000239569, TCF3, RAPGEF3, NCKAP5-AS2, AC005280.1, ZNF433, PHLDB1, TRNAU1AP, RAB3C, LOC105377134, ARL2BP, ZFHX4, ENSG00000261242, LTB4R2, FAM47E, LOC646665, ATP5PD, TP53I11, PBX1, ZNF428, TXNL1,
DYNLT1, AL606970.1, RAI1, CCDC92B, PAQR4, AC097639.1, CALHM2, MBD5, RNF166, RAET1K, ENSG00000225880, ENSG00000234159, ENSG00000232104, DKK1, VASP, C6orf136, TNRC6C, XAB2, PTCD3, ENSG00000267952, ZNF516, AP002807.1, TM6SF2, FLVCR1-DT, SPPL2A,
HPF1, TSPYL2, KCNN3, LARP1B, ENSG00000257953, STK4-DT, LINC01116, NEURL1, AASDHPPT, ANXA2, NEAT1, ADGRA2, PABPC1, PEAK1, PGM2, SV2A, SEMA7A, MINDY1, AL512380.2, SKOR2, RRN3, ENSG00000254363, AC008687.3, SIPA1L3, FREM2,
AFG2A, ANKRD34A, CHP1, DNAJC27, RTEL1, TRMT10C, EMG1, FKBP4, LSM3, TEN1, TTC9C, MRPL40, SH3GLB1, ENSG00000224086, SLEAR, LIMK2, ADAMTS20, USE1, IFT74, C8orf44, CCDC39-AS1, ANKRD46, AL049651.2, ENSG00000271855, ENSG00000278026,
TAF11, SPIRE2, C15orf61, MRPS21, LINC00629, CRIP1, BFAR, GLG1, ASPHD2, ENSG00000273432, SLC30A1, CNNM2, LYL1, NTN4, KAZALD1-DT, ENSG00000259054, DCTN4, EPHX2, RBBP8, HIC1, BCAP31, PRELP, ATP5PO, NBEAL2, ENSG00000279362,
STAU1, HOXB8, PRICKLE1, FAM174C, PPP1R13L, SLC20A1, ENSG00000273004, LENG8-AS1, DHH-AS1, LINC01775, HSD17B14, HSD17B11, ATP1A3, CSTPP1, BCL9, ENSG00000174930, SPECC1-DT, AL138767.1, VSTM2L, ZNF384, DARS1-AS1, CPNE2, TUBB4A, FICD, ENSG00000273623,
PAWR, AC079313.2, EFHC1, GGN, ZNF561, ANP32E, FBXO10, SREBF1, PNRC1, AC116025.2, MDM2, HCFC2, SNRK, GFOD1, ENSG00000267179, SLC39A8, TMEM191C, CDKN2D, MRPS18C, TMEM150A, DNAJC17, NSMCE2, TSLIG1, SLC6A12, DPPA3P6,
TMEM255B, SLC22A20P, UTP3, VPS33B-DT, CD81, LDHD, ENSG00000277602, RNF31, ELK3, AL117335.1, KIAA1143, ANTXR2, ATRNL1, LAPTM4A, ESRP2, PARP6, USF1, ENSG00000255073, DKK3, NCCRP1, MREG, CASP2, NFIX, ENSG00000254027, DLX6,
NOXA1, PDE3A, ENSG00000280717, ZCCHC18, U2AF2, ENSG00000231188, RFWD3, SPIN2B, PTPN14, ENSG00000267699, MEIS1, TNK2, SLC35A3, MIR4638, CNOT2, SYNJ2, TM7SF2, TRAPPC2, CAV2-DT, FAM219B, HMGN3-AS1, ADRA2A, RPS6KC1, NMRK2, COQ5,
TTC6, AGL, ENSG00000260148, PSORS1C1, MATCAP2, ATRX, NPHS1, KCND2, SLC34A1, UBN2, ANKHD1, SMPD4, MT-TN, RAG1, CLCC1, ADAM15, ME1, TEX35, ZNF696, ENSG00000238058, SPRY3, ANGPT4, FAM174B, STK36, KCNK2,
FSD1, BRWD3, PCMTD2, AP1S3, NUP93, SLC24A4, ARHGAP6, SCARNA17, ENSG00000225969, MON1B, AL158055.1, ABCB6, ATXN7L2, GPR20, SLC25A12, ENSG00000267532, EXOSC4, RAB2B, ANKRD52, AC138207.4, NEO1, SNRPA1-DT, MTR, KLHDC10, MAP4K3,
ZNF143, MET, TPI1, MNT, LARGE2, AC084211.1, NCS1, LINC02609, AC022001.3, MRM3, DCAF11, ZFX-AS1, DENND3-AS1, KRTCAP2, WDPCP, MEIS3, AC067750.1, STARD3, ERI2, HDHD3, NFIC, VAMP3, MTA3, PPP2R2A, BTNL8,
RPL22L1, PIGL, JMJD8, ZYX, SP2, HCG22, KSR1, AC008734.2, AC012150.1, ENSG00000231207, ESF1, ANK3, L1CAM, TUBA4A, PLEC, RNVU1-21, PPM1A, FMO5, MTARC1, IFT80, THOP1, WTAP, LOC124903670, LINC02774, ZC3H4,
PPFIA3, B4GALT6, LGR4, CCDC117, ZEB2-AS1, TRPM3, UBE2N, ENSG00000263020, AURKB, UNC13D, FUNDC2, NAT16, CPEB1-AS1, PTPRD, LCK, SLC6A12-AS1, PRMT5-DT, CSNK1G3, NEFL, PSEN1, IL2RG, AC135050.5, ATF7-NPFF, ARHGEF25, JARID2,
FABP3, COL19A1, ENSG00000243193, ADAMTS4, INSM1, HPRT1, CNBD2, ENSG00000248101, AC025165.5, MYCN, DOCK7-DT, LOC124900372, PRR4, FLYWCH2, CAPS2, PTK6, BEX3, DRC4, CLN8, AKIRIN1, ENSG00000227110, COL14A1, RAB4A-AS1, FGD1, MYO19,
TP53, ST3GAL4, NLN, LGI3, IQANK1, ENSG00000235189, ENSG00000257252, ENSG00000213888, FAM86C2P, NSDHL, MYO18A, SPHK1, PALS2, IPO5, MHENCR, LOC100507250, KNDC1, MAP2K5-DT, RASAL2-AS1, CACNA1F, ENSG00000254732, TBP, CHEK2, LMBRD2, ARHGAP40,
AL355490.2, ENSG00000236643, ENSG00000261832, AF111169.2, MUC12-AS1, SUPT6H, SERF2, SCARNA16, NGLY1, CUX1, UBTD2, PYY, DCTN2, RTL10, HCP5, HAUS7, TCAIM, MMGT1, ENSG00000272896, EOLA2, MYOG, NRN1, SASS6, ENSG00000239445, STRN3,
LBX1-AS1, CMTM3, NOL12, DLGAP2, EPS8, NKX2-2, AC064807.3, KAT6A, ENSG00000215785, GLI4, AP1S1, YY1, HOTAIRM1, FOXD3-AS1, WRN, METTL4, GPS2, TSC22D1-AS1, AL136301.1, KLHDC7A, ST8SIA5, AC074237.1, APOBEC2, DENR, ATG5,
ENSG00000259943, PPIA, KCNJ5-AS1, METRN, PLEKHA3, SLC9A7, ESRRA, ARRB2, NGEF, PMPCA, RNU6-925P, CYP2S1, GLDC, PTBP1, ANKRD49, SH2D5, MKNK2, RNU11, MRPS33, BRWD1, NUP85, CTNND2, STAT3, MIR3944, GGPS1,
SULF1, ZNF614, ENSG00000267140, CCDC8, ENSG00000272931, LOC101927164, GART, ENSG00000279271, ENSG00000256950, DDX59, ENSG00000251298, GPSM1, TPD52L2, USP27X, SEZ6L2, FAM149B1, ELMOD1, PIF1, AC100810.3, TACC2, CCDC136, LIF-AS2, SNRPA1, PGCKA1, CAPG,
LEFTY1, ITGA5, VASH2, AC009403.2, FBLN5, PFN1, AGPAT2, SSRP1, ZNF639, ZNHIT2, ZNF207, SBNO1-AS1, AL033381.2, PAK2, FNTB, TATDN3, ANKHD1-EIF4EBP3, TMEM130, POLD1, LOC105372710, OGDH, ZSWIM9, RALGPS1, MANEA, NHS,
AC006213.2, SLC61A1, KHDRBS1, MTRF1L, ICE2, COXFA4L2, COL5A3, ABRAXAS1, WHR1, SLC25A51, ZSCAN29, MIR6075, EZH2, LINC00877, CT62, LTBR, TYMS, FAM43B, C10orf95-AS1, MCF2L2, DHX32, MAP3K9-DT, TNRC6A, BSN-DT, TRNT1,
OSBPL6, THAP6, GPI, TTC32, ENSG00000239944, CELF1, LINC03015, CLDN4, SATB2, LINC02352, TRMT13, PRKCSH, ZNF653, NACC2, SERTAD3, HR, ENSG00000237786, ENSG00000279161, TUBB2B, SLC1A2-AS2, PPP1R7, CT75, AC015726.2, PKM, POLE3,
RNF2, SYCN, ENSG00000238279, L3MBTL3, EPHB6, MAK16, NEBL, SF3A2, ENSG00000230185, THBD, JAK2, ENSG00000243479, HID1, ENSG00000233825, CADPS, KCTD15, PIBF1, AC145207.2, PXN-AS1, KMT2E, WSB1, WDR13, MTF2, SPACDR, HHIPL2,
ENSG00000236514, ENSG00000227634, RAB40C, WDR6, TRPV3, ENSG00000223745, MPG, HDGFL2, NDNF, KCNB2, CFAP263, ENSG00000178882, BCL2L1, TPT1, TAPBPL, ZNF76, SPRY2, C1RL-AS1, RNF10, TRAF3IP2-AS1, ZNF264, ENSG00000258677, PFDN2, SH2D3C, POMT1,
HJURP, DUSP6, ENSG00000278972, GPBP1, GRAMD1B, FAM86KP, ENSG00000259404, LATS1, MAPK12, ATXN2-AS, JPT1, PSME2, NEPRO-AS1, ARL2-SNX15, HOXC13, ENSG00000279093, HTR6, AL512598.1, HMGA2, RBFOX3, AIMP1, SFI1, PCSK5, CATSPERE, AC245014.3,
ZBTB6, CARMIL3, RPRD1A, TMEM14A, ENSG00000279140, ENSG00000265316, PCBD1, AP003119.3, EBNA1BP2, TRIM41, PPIG, SERTAD3-AS1, YPEL2, AC008635.1, AP000347.2, BTF3, CNIH3, CEP83, SLC49A4, MIR575, C8orf33, TMCO1, TRMT2B, RASAL2, ARNT2,
IL5RA, CYP24A1, ADAMTS3, ENSG00000265257, SSU72-AS1, CHST11, ENSG00000235924, EGFR, OPHN1, EPS15-AS1, TMEM253, FAM184A, SNAP47, SNRNP27, MAPK8IP3, TCF7L1, FAM204A, LINC00612, ADCK2, THUMPD3-AS1, EBLN3P, RN7SKP276, AIPL1, PARD6B, TMEM65,
ANKRD54, ACACA, TCF19, RN7SKP110, PPP6R2, TRIM56, TMEM14C, LACC1, MAP3K8, UTP11, AL354872.2, RPS26, AC098934.4, CHKA, DLAT, AGFG2, THBS4, PARN, BCAS4, AL133481.1, ZNF410, HOXC5, PBRM1, ENSG00000255236, CTDSP1,
ENSG00000260173, NR2F1, PSMA5, DIDO1, CPEB3, MLLT10, ENSG00000271714, RAC2, ENSG00000276784, ENSG00000233396, TMEM219, PRSS27, ENSG00000225975, WFIKKN1, OSBPL11, ZBTB7B, CYP1A1, DDX3X, RBM20, TIMP2, ARFGAP3, ATP9B, HNRNPA0, AKT3, LIN28B,
BMP3, CDKN2AIP, NDUFAF5, ETS2, SLC25A37, TMEM43, KLHL22, ENSG00000269388, ZNF667-AS1, GPX8, ENSG00000230124, CABP1, KPNA6, ZNF10, SYPL1, SLC38A4-AS1, C19orf47, PASK, ENSG00000223714, H4C4, ISG20L2, AC135048.3, AC239800.2, VGLL4, EMP2,
IRF2BP2, INTS7, LIN54, LOC124902629, COG8, RPL26, HES7, USP43, PARL, CIZ1, EXOC2, DYSF, MEMO1, PELI3, EXOG, EHBP1L1, NSG1, ADD1, RNU5F-8P, PHF21A, SAFB2, ENSG00000267325, ENSG00000255864, ASF1B, EXOC7,
PIGP, ETNK2, RNASE11, LOC124905119, LMO7, ZNF174, ENSG00000267334, ARFRP1, CHM, RPL23, ENSG00000233483, GNG3, STEAP3, NUDT12, LRFN3, BCORL1, TMEM145, VIPAS39, POC5, MBD3L1, ATP6V1B2, PLEKHF1, CAMK2B, IGFBP2, ZNF670-ZNF695,
C1orf122, NME3, LNCATV, AC010247.2, SNX10-AS1, ENTREP3, SEPTIN4, SND1, UBE2K, ZER1, PGGT1B, HSPA13, FAM193A, HSD11B2, HBP1, SUGT1-DT, ZNF143-AS1, MARCHF7, ACOXL, SMG7, GTF2H4, ANP32B, ZNF580, ENSG00000273472, RHOBTB2,
ENSG00000279114, RGS2, LHFPL6, HPSE, COA5, FOXK1, SAT2, PRC1, ACTG1, LOC124902923, KRT81, DMXL1, KANK2, DDI2, PPP1R10, AC011468.5, MARCHF9, ALYREF, DNAH12, DNAJC22, SIX4, OMA1, ADAM22, ENSG00000226419, C17orf58,
RGS10, SKIC2, HIVEP2, TRIM6-TRIM34, PRAC2, ENSG00000276991, NINJ1, ENSG00000223734, AP5M1, ELOVL1, ENSG00000249494, FRA10AC1, ENSG00000279660, KDM5B, NAP1L1, TUBB, DLX1, SNX16, LINC01586, RNA5SP463, SH2D3A, ENSG00000272721, FTCD, LINC01852, SURF2,
NCKIPSD, HCG15, DCLRE1C, LRRC47, TLK2, CFDP1, UIMC1, ENSG00000166848, ANO2, ZMYND8, KCNIP2, WNT9B, HHIP-AS1, RPL21P2, ENSG00000249112, FIZ1, PLGRKT, ENSG00000115239, LAMB2, LOC105369885, ST6GALNAC2, TSHZ3, LBR, ARHGAP44, CCNG2,
ZNF433-AS1, AGGF1, CABIN1, HOXD3, MIR7153, ERCC6L2, CPEB2-DT, PTPN6, PTK2B, RCOR2, NUB1, KNTC1, CRELD2, FZD4, HOGA1, IFNAR2, CAMKK2, ENSG00000255921, GFOD2, DMPK, NABP1, ZNF385A, DNAJC18, ANKRD65, AC079305.3,
NCK1-DT, VPS33B, MKLN1, ZNF165, PPIL6, TCP11L1, SNHG16, KAT5, IER2, SMARCA4, NOVA1, RPTOR, DNA2, TDRKH-AS1, AC009093.4, ENSG00000272205, TRPM7, PEBP4, GPNMB, GPR199P, POFUT1, ENSG00000250519, ART5, PPM1B, LINC01864,
AC078883.2, AC108449.2, DNAJC7, GPR153, STK4, ADSL, COL5A1, ARL6IP1, ENSG00000228917, TNFRSF10B, LYSMD3, TMBIM6, ATOSA, NAV1, ENO3, ENSG00000283245, TMEM167B, NUTM1, YWHAZ, FLVCR2, BICD1, EIF1B, ENSG00000261575, AC010205.1, RABEPK,
MIR93, FBXL8, RNF40, TSPAN9, ZNF423, SAMD13, DOP1B, TMEM74B, IL17RA, TUBB6, NUP62, AL139384.2, DHFR, CA12, ETNK1-DT, FAM120C, SLC40A1, WDR54, GPC4, NONO, FGD5-AS1, BRAT1, DENND11, ANKRD55-AS1, DELE1,
ALDH6A1, ENSG00000259349, UBXN7, BAD, ELSPBP1, ST3GAL6, HEXD, RTN4, TRAF6, ENSG00000259591, BCL9L, NUDT8, RSL24D1, PNPLA7, TSNAX-DT, PACC1, HNRNPUL2, SREK1IP1, GPRC5C, CATSPERG, SYN1, FEZF1, SKP2, ADGRL1, RNF39,
OSGIN2, ZCCHC7, FRAS1, ENSG00000263884, SGCB, FLNC-AS1, SMAD4, SCAND3-AS1, ORC4, PHKG2, HSD17B4, FAM120B, ENSG00000263809, TRERF1, CLK3, XPOT, SMC3, ENSG00000255552, SCARNA2, ZC3H18, ENSG00000256030, ZNRF3, LSR, ENSG00000272068, YTHDC1,
MEF2C, CMTM5, UBE2V1, ADPGK, PICK1, STXBP5, DNAI1, CARMIL2, KIFC2, C3orf36, MAN1A2, MMACHC, ATP1A1, LRRC41, GTPBP1, C11orf68, HMGCLL1, DACH1, SKAP2, TLCD3A, RNPC3, POLG, ENSG00000279673, HOXA11-AS, CISD3,
CCDC120, TMEM109-DT, TMPRSS7, RAB6B, ATP1B1, ATF7IP, RNU1-6P, RIPPLY2, SPOP, CD320, OSER1-DT, BTBD2, FBXL12, RC3H1, RN7SK, CNPY1, ZNF442, CLDN1, NLRX1, SMG8, UBE2D1, SSH3, CMTM2, ADAMTS16-DT, CBX4,
RNF157-AS1, AC010319.3, MAVS, MPND, ZNF704, STRAP, CC2D1B, ZNF566-AS1, ALK, DLC1, TMEM164, STPG2, CATSPERD, ZNF644, TLL1, ENSG00000230201, LRRC20, SETDB1, ZCWPW2, RNVU1-1, FAF2, MITF, OLFML2B, SHROOM3, RUMY2,
C17orf75, DMTF1-AS1, ARHGAP24, CENPQ, DPH6-DT, PEX13, C5orf15, FAM24B, ENSG00000218586, LINC00869, ENSG00000250634, EMBP1, ENSG00000261595, RHOXF1P1, GKAP1, PRPF40A, CCDC61, LINC01013, PAX6, LINC01275, DBF4B, GOLGA7B-DT, ANO7, AC073050.1, HERPUD1,
CDC42SE1, SV2C, FBL, XIAP, C12orf60, PTPN13, TPRN, ENSG00000258086, SPATA20, GSC, ENSG00000213297, RAB6A, CKAP2-DT, TGIF1, ENSG00000247199, PICALM, HOXB13, APH1A, CTBS, NUTF2, EIF4ENIF1, A2M, ATP2A2, PATJ, ZNF77,
FGD4, CCT5, PEA15, KCNN2, PTMS, LINC02292, PNPLA8, ATF3, EIF1AX, WDR91, SLC9A8, DPH1, DTNBP1, AC022509.4, ENSG00000260735, AL662844.4, CFL2, ENSG00000234509, MARCHF1, SLC7A5, ENSG00000257830, CCKBR, SLC12A2, SARDH, OVCA2,
MTAP, ZFAT, ANXA9, TMEM132B, DTYMK, LIMD2, EIF2S1, POMGNT1, PLEKHG3, PIGZ, HAS2, KCNH6, S100A11, PARP2, RECQL, AC008760.2, VWA3A, FAM216A, MTSS2, ENSG00000237687, CABP5, SLX9, ZDHHC2, RNPC3-DT, ENSG00000258653,
PDZPH1P, PRDX2, WIPF2, IBTK, NUBP1, RGS8, DLG1-AS1, VRK1, MAPK11, MAN2B1, NYAP1, ENSG00000258380, ENSG00000259532, NCAM1, PRNP, SNAP25, SDE2, ENSG00000233797, NFYA, NFYC, EMP1, HOOK3, ENSG00000197943, PURB, BZW1,
ENSG00000272139, LINC01549, KCNS3, RBM14-RBM4, FCMR, NTMT1, AC025437.3, APPBP2, NALT1, TRPC3, GALNTL5, RINL, PLOD3, ENSG00000264545, OXLD1, AC004263.1, CHPT1, TNFRSF10C, LRRC1, COX15, ARHGAP29, MRPS27, CEMIP2, MAP4K5, EAF2,
ENSG00000249262, ZFHX3, ARMH4, UPK2, AL583722.2, ZBTB8A, COL1A1, PTPN4, NPHP4, ENSG00000251450, AC005332.4, ANXA5, MIR6821, FBXO32, FBXL13, ACLY, ZSCAN5A-AS1, PHACTR2, ELOVL3, TPBGL, PRKG1, DIS3L, SLC35A5, BCKDHB, ENSG00000277511,
CYB5R4, MCM3AP-AS1, NDUFB2-AS1, SVEP1, KIAA0513, DIS3, RBM34, ENSG00000204060, RBL1, GSPT1, PPP2CA, ARHGEF2-AS2, DYNC1I1, CALCB, SDHA, ZNF324B, ANKRD28, CENPP, AC026620.1, FBXW7, GMPR2, AC099684.3, MAT2A, AIFM1, ENSG00000244301,
PROCR, GJD2-DT, UQCRFS1-DT, NEDD4L, TCEAL3, NPTX1, RPS6KA5, PRR15, ATP5MF-PTCD1, ZBED5-AS1, ENSG00000283635, ENSG00000254427, ZNF37A, CROCC2, LOC102723305, RN7SL619P, KIF25, SENP7, RSF1, PHF23, NID1, HOXA11, NDUFC2-KCTD14, RN7SL326P, CLEC11A,
ENOX1, FKBP1B, SBNO1, KCTD2, TBC1D15, NUP107, PAN3, ITFG2-AS1, AGAP3, LRRC9, MED24, NAB1, ABCG2, DSE, CCNA1, COG1, MIR126, RASSF10, WASHC5, PRRT1, POLR2M, PANK1, AL592431.1, ZKSCAN2, OSCAR,
CENPL, COQ8B, NADK2, C1RL, SLC9A3-OT1, DOK1, HLA-DQA1, RPL22, CD300LG, TBC1D23, PLEKHA4, PHF19, PEX11G, ENSG00000278144, UBE4B, COP1, GRHPR, ENSG00000280734, PFKFB4, PMEPA1, AC004771.4, IFNAR1, ENSG00000158747, SOX9-AS1, PRRT2,
ARHGAP28, FOXJ2, AC013762.1, AC096649.1, PIDD1, SNX1, DIMT1, GPAT3, IL4I1, SLITRK6, DPEP1, MIR3199-2, REPS1, BDNF-AS, ENSG00000272273, LARP6, ADGRG6, SYT17, MRPL20-AS1, ADAMTS15, RALY, BRPF1, GIPC1, ZHX3, GDPGP1,
ERF, CAST, DHFR2, GSTA4, SMG5, NOLC1, CHPF, DSCR9, YWHAG, BNIP1, ENSG00000214347, TUBG2, ENSG00000279613, RN7SL108P, DUS4L, CDC42EP5, RAB10, TJP3, PGAP1, RAB11FIP1, AC119677.1, LAGE3, AC074050.2, ZNF383, BOD1,
LLGL1, ENSG00000268790, OPA3, SATB2-AS1, AL157813.1, CCDC148, IL6ST-DT, HMBS, DAZAP1, GPN3, POU6F2, ENSG00000276386, EGR3, SPAG5, MSRB1, ATP13A3, KCNIP2-AS1, ENSG00000224988, SLC2A11, SCUBE1-AS1, LOC100505942, AC011495.3, SLC44A2, AP000769.2, NQO2,
UBA52, P3H4, SLC7A8, CCDC122, LOC124903956, PSIP1, HAR1B, SHLD2, ZNF213-AS1, GALNT4, TLE1-DT, AL360012.1, EPS15, LAMB3, ANKRD44, ENSG00000139323, ZNF783, ENSG00000270532, TLE6, OTOG, ENSG00000277460, RAB11FIP2, PTGER2, ENSG00000279601, CMTM8,
CCN5, THBS3, ATF1, THSD4, CNRIP1, AGPAT3, CCNE1, AKR1A1, MAFA, HOXC6, RGS5, SSTR3, ZBTB18, INPP5K, ENSG00000225978, AC137579.1, UBQLN1, ERBB2, SPSB4, AC006435.1, ENSG00000275198, BRD10, ENTR1, IKZF4, AC009133.2,
ROMO1, ARL14EP, GCNT2, FASTKD5, PPP1R1B, STAG3, SFR1, ENSG00000269961, ENSG00000223935, CADM1, TFR2, HS3ST3B1, NMRK1, GABARAPL2, WDR11-DT, ENSG00000234967, PLEKHA6, SAMD5, ENSG00000166272, AL133346.1, USP47, TICAM2, CFAP46, ADAMTSL5, AEN,
IKZF5, WBP1, ORC6, ZMYM5, LOC105374971, CRTC2, DEK, AL020996.1, ENSG00000271119, ING1, SLC4A2, MIR425, PTEN, LIMCH1, STAG2, SCN1B, F12, NLRP1, IFT56, HOXB3, ARAP3, TNIK, RNA5SP160, SLC6A13, DPP9,
ENSG00000236123, WNT10A, AF106564.1, MAP3K11, NFKBIL1, DESI1, ERBB3, ENSG00000245904, ADD2, DNAJB2, SOX8, TSNAXIP1, CEL, TTI2, ILF3, AHSA2P, YPEL5, AC006116.9, ULK4, FLI1, ULK1, GSPT2, LINC01915, CASD1, SEPTIN2,
ENSG00000267881, ENSG00000255835, FBXO36, AC137834.2, PLSCR4, PEX11B, ADGRB2, RPS4X, SLC37A4, RIPOR2, AC110716.1, FBXL20, CXXC4, PPP2R5B, AC020922.3, GVQW3, WDR41, ENSG00000280194, ENSG00000280893, DNAJB13, ZNF354C, TFAP4, PIWIL4-AS1, CROCCP2, C2CD5,
MAP3K9, PHYHD1, RSPO2, ZNF367, DDX19A-DT, DCAF12, LINC01089, MICOS13, SNORA74D, RETREG2, ENSG00000248235, MEGF8, UBR5, TMPRSS9, CLDN9, ZNF341-AS1, ZNF182, ELP5, CEP350, IBA57, FCGRT, SRGAP3, ZC3H7B, GPR63, ACTB,
BDH1, AP1S2, SDAD1P1, PLEKHG4, NELFCD, ZDHHC12, CAPNS1, TSC2, HOXA13, CIRBP, AC012640.3, CCDC83, LOC101929269, VCAN, CLPX, CASC18, TRABD, PSMD9, ULK2, EHBP1-AS1, COL4A2, JPH1, IMMP2L, RPL10P15, IFT74-AS1,
CRBN, RNVU1-15, WDR11, CCND3, LINC03040, ENSG00000262633, EPHB1, ZDHHC13, ELOB, AHCTF1, TRO, UQCC1, CLCN5, HSDL1, ABHD15, AAK1, WDR77, AMOTL1, YES1, ADPRM, ENSG00000272916, MINAR1, FBXO34, TCF4, DAXX,
ENSG00000267120, DKKL1, AC004233.3, LINC03014, TMEM191B, LGR6, TST, DNAJC27-AS1, ZSCAN12, ENSG00000272562, LCP1, KIF4A, CD80, USH1C, ZACN, C1orf54, RN7SL113P, JMJD1C-AS1, NRL, C1R, SMPDL3B, YY1AP1, RIPK2, TSPAN15, HHAT,
CCDC18, MYOM2, ZNF641, LCA5L, METTL18, C1QL4, FTLP18, ELL, SEMA5B, L3HYPDH, MIR9-1HG, HOXB6, PCNX2, PSMD10, GPR158, MLLT3, DNAI4, AFTPH, MSGN1, CCNQ, SERPINA6, ENSG00000254453, EIF1AD, PSPH, CLTC,
FEV, SLC22A7, GLT8D2, SETD9, TNIP1, TPRX1, GALNT7, VPS72, AC008738.1, PPCDC, VTN, RAB40B, EIF4E2, REEP2, ABHD17C, ENSG00000271040, CENPT, BCAP29, HLA-B, PDE1A, EVA1C, RXFP4, PTPA, ALG6, GTF2I,
EHBP1, ENSG00000230658, IL12A, ENSG00000186543, VAMP2, ENSG00000137843, KCNA3, STING1, ZMYM2, KIAA0040, ATP6V1H, RNU6-370P, CLDN3, HS6ST3, ATF2, CYP26B1, RHOA, WASF1, GNB1, HNRNPH2, USP11, PPP2R1B, RHBDL3, CHD8, MROH1,
ENSG00000273750, LOC729732, WASHC3, LINC01607, ARNT2-DT, SNX8, ZMIZ1-AS1, PCNX4, FBXO21, SIX1, PSPC1, GPM6A, ROBO2, IGF2BP2, SLC35A4, MIR766, PKN1, MIR378D2HG, SAPCD1, ABHD11, CST3, POLH, RAB30-DT, ADRA1D, AL162713.1,
HSP90B1, NAMPT, IDE, RNF41, EXTL3, TMEM205, ELOVL6, ENSG00000259319, FHL1P1, TMEM37, NPNT, LMNB1-DT, ENSG00000250432, NEURL1-AS1, CDKN1B, NCAPG2, RFFL, BFSP1, RNASEK-C17orf49, LOC100420930, PELO-AS1, TCTA, MT-TC, PCYOX1L, PRMT5,
ZSCAN32, ZHX1-C8orf76, COL8A1, SHISA7, CCS, KCNQ4, RBM12B-DT, DCTN6, CDT1, TRAM2-AS1, JPH2, POLR3F, TM9SF4, AC254633.1, ENSG00000253410, OTUD7A, GLI3, ENSG00000263293, ATXN1, POU3F1, KRTDAP, MEOX1, SLC2A4, SMIM24, GAPDH,
SPRED3, CCDC47, NXN, PHB2, NCBP3, G2E3, ABCB10, VPS36, SGSM1, MYO5C, MICAL2, PXMP2, CXCL16, C1orf116, SPECC1L, POR, PTK2, CAV2, PCNT, ENSG00000228065, CELF4, CFAP99, WASF2, RHOT1, INTS3,
MOK, PRRX2, NFKBID, NID2, TRIB3, SETD1A, ENSG00000233547, AC242426.3, ATP6V1G2-DDX39B, STARD10, BAMBI, IL12A-AS1, NAT9, POMP, AC104564.3, ARID2, ENSG00000279283, MIR3181, CDK5RAP3, PHYHIPL, ZNF140, AL161729.4, NCAPH2, PTPRF, CSAD,
MIR4674, RNVU1-2A, CDC23, SLC7A10, ERICH1, FOXE3, PAM, ENSG00000228801, CA14, BORCS8, RBM47, UFD1, ENSG00000214826, STRA6, PLK1, MTG1, CEACAM5, NDUFV3, BRF2, AC103952.1, MIR3121, DNMT1, MIR924HG, C11orf21, ILF3-DT,
DHX30, TENT2, AL451069.2, AC114803.1, ENSG00000270024, DEFA9P, CLPSL2, MACROH2A1, GATA3-AS1, MYO7A, TNPO2, BICDL1, APOC3, VPS4B, AC022098.2, MMP2, AC073263.2, GHR, ENSG00000245694, DOCK8, EML6, ANAPC15, TACC1, PARAIL, ENSG00000264772

Factor: ZNF467 (zinc finger protein 467)
